MP:0005571 decreased lactate dehydrogenase level
Mus musculus, Enrichr library MGI Mammalian Phenotype 2017

Set type: genes associated with a phenotype

Genes (15):
Agpat3 Amfr Cpb2 Cog2 Cth Eif4e3 Fam234b Fto Ldha Ndufs3 Nf1 Nlrp3 Ptgs2 Slc35f1 Sptbn1
